metanephric capsule development
Mus musculus, Gene Ontology annotations

The process whose specific outcome is the progression of the metanephric capsule over time, from its formation to the mature structure. The metanephric capsule is the tough fibrous layer surrounding the metanephros, covered in a thick layer of perinephric adipose tissue. It provides some protection from trauma and damage.

Identifier: GO:0072213
Parent terms: is a renal capsule development; part of metanephros development
Child terms with annotated genes: metanephric capsule morphogenesis (1)
Aspect: biological process
Evidence codes: IMP mutant phenotype

Genes annotated directly (1):
- Foxd1 (forkhead box D1): involved in, IMP PMID:15634693
